CTD Gene-Chemical Interactions
Organism: Homo sapiens
Source: Harmonizome
Chemical-gene interactions curated from literature

CYP2D6 (serpentine (alkaloid))
SULT1A1, TTR (3,4-dichlorinated biphenyl)
AHR (mepanipyrim; A member of the class of aminopyrimidines that is N-phenylpyrimidin-2-amine carrying additional methyl and 1-propynyl substituents at positions 4 and 6 respectively. A fungicide used to control a wide range of diseases including grey mould on strawberries, tomatoes and cucumabers, and scab on apples and pears. (Chemical Entities of Biological Interest Ontology, CHEBI_6751))
GSR (irofulven)
AKT1, CCNE1, IRS1 (thorium nitrate)
JUN, MAPK1, MAPK3 (thunberginol B)
BRCA1 (iniparib)
F2, GABBR1, GABBR2, NOS3 (Fendiline)
ADRA1A (niguldipine; A diarylmethane that has formula C36H39N3O6. (Chemical Entities of Biological Interest Ontology, CHEBI_7572))
GJA1, TTR (bromoxynil)
HMOX1 (verteporfin)
ACHE (acetaldehyde oxime; An aldoxime derived from acetaldehyde. (Chemical Entities of Biological Interest Ontology, CHEBI_28465))
NR1I2 (Isoetharine)
ADRB1 (metoprolol succinate)
PRL (cefpodoxime; A third-generation cephalosporin antibiotic with methoxymethyl and (2Z)-2-(2-amino-1,3-thiazol-4-yl)-2-(methoxyimino)acetamino substituents at positions 3 and 7, respectively, of the cephem skeleton. Given by mouth as its proxetil ester prodrug, it is used to treat acute otitis media, pharyngitis, and sinusitis. (Chemical Entities of Biological Interest Ontology, CHEBI_3504))
AHR (sodium molybdate(VI))
JUN, MAPK1, MAPK3 (thunberginol A)
F10 (darexaban)
BCL2, BECN1, ITPR1 (xestospongin B)
REN, SLC15A1, SLC15A2 (spirapril)
HSD17B2 (2-methoxyestrone; A 17-oxo steroid that is estrone in which the hydrogen at position 2 is substituted by a methoxy group. (Chemical Entities of Biological Interest Ontology, CHEBI_1189))
SLC22A2 (idebenone)
GADD45G, TOP2A (xanthatin; A sesquiterpene lactone that has formula C15H18O3. (Chemical Entities of Biological Interest Ontology, CHEBI_10058))
RORB (tebufenozide; A carbohydrazide that is hydrazine in which the amino hydrogens have been replaced by tert-butyl, 3,5-dimethylbenzoyl and 4-ethylbenzoyl groups respectively. It is an insecticide used widely against caterpillars. (Chemical Entities of Biological Interest Ontology, CHEBI_38452))
CSF2 (Nitroblue Tetrazolium)
CALCA, CYB5A, TAC1 (omega-Chloroacetophenone)
XIAP (NSC 366140)
PARP1, TXNRD1, TXNRD2 (Organogold Compounds; A compound containing at least one carbon-gold bond. (Chemical Entities of Biological Interest Ontology, CHEBI_51184))
CCR7, CD86, ICAM1 (Bandrowski's base; A quinone imine having amino substituents in the 2- and 5-positions and 4-aminophenyl substituents on both of the imine nitrogens. It is a trimer formed from 1,4-phenylenediamine. (Chemical Entities of Biological Interest Ontology, CHEBI_53109))
PPARA, PPARG (mono-n-octyl phthalate)
